GO term: glycosaminoglycan-protein linkage region biosynthetic process
Species: Homo sapiens
Database: Gene Ontology annotations
Description: The formation of a tetrasaccharide linker sequence (xylose-galactose-galactose-glucuronate) on specific serine residues of a core protein, on to which dermatan sulfate, chondroitin sulfate, heparan sulfate or heparin glycosaminoglycans may be assembled to synthesise the corresponding proteoglycan.
Identifier: GO:0120532
Synonyms: Glycosaminoglycan biosynthesis, linkage tetrasaccharide; glycosaminoglycan-protein linkage region biosynthesis
Parent terms: is a protein O-linked glycosylation via xylose; part of heparan sulfate proteoglycan biosynthetic process; part of heparin proteoglycan biosynthetic process; part of chondroitin sulfate proteoglycan biosynthetic process; part of dermatan sulfate proteoglycan biosynthetic process
Aspect: biological process
Evidence codes: TAS traceable author statement

Genes annotated directly: involved in, TAS (4):
- XYLT2 (xylosyltransferase 2)
- B4GALT7 (beta-1,4-galactosyltransferase 7)
- B3GALT6 (beta-1,3-galactosyltransferase 6)
- XYLT1 (xylosyltransferase 1)
